ZNF141 (zinc finger protein 141)
Homo sapiens, ChEA3 tissue library, fibroblast

Content: genes co-expressed with the factor in samples of this tissue

Co-expressed genes (300):
SACK1F, XRCC2, ZNF850, ZNF121, ZNF681, ATCAY, ARHGAP8, ZNF43, UBE2Q2P2, DRAXIN, SYNE4, PCDH11X, LRIG2, ZNF714, GNG4, RP11-307A17.2, ANKLE1, SCAI, ZNF765, NANOG, STMND1, TSSC2, TMEM170A, ZNF826P, FAM221A,
MDM4, GCNT2, MPV17L, JMJD1C, A2ML1, ZNF738, TTYH1, MYO1F, SLC19A3, MYO5C, WNK3, PDE6A, PRRG4, LY9, ZNF675, ADGRV1, GALR1, ZNF813, NOS1, PTBP2, PRDM5, TERB1, TMEM105, XKR5, LINC02210,
RAB11FIP4, CTD-2554C21.2, ZNF814, GNAL, CYP2B7P, CEACAM22P, ZNF620, RP11-231P20.2, PTCHD1, RNF125, IKZF3, CTB-134H23.3, ADCY2, ZNF525, ADGRG2, CBX5, TOR1AIP2, CA6, WDR17, SET, MYLK3, SPACA6, CPAMD8, IFNLR1, ACOT11,
RP11-454F8.2, ATP6V0A2, MRLN, HELLS, ACAP1, CRIPTO3, ZNF766, YWHAQP5, RP11-313J2.1, ZNF587, HELB, RIF1, ZNF280D, EYS, ZNF195, SHISAL2A, ZNF788P, NLRP12, ZNF519, COL28A1, SMYD4, RRN3P1, METTL2B, PLEKHH1, C4BPB,
TRA2A, ZNF562, ATF7IP, APOC1P1, GPR63, ZNF253, CALN1, TMPRSS2, CORO2A, DNAAF1, TNFSF14, SMU1, SPATA6L, KLC3, ZNF721, DNAAF6, C6orf163, FRRS1L, HRH4, ZNF737, SEC14L6, SKIL, PLEKHD1, TCF23, C2orf81,
BAZ2B, ZNF486, KRT42P, LCK, CFAP69, CATSPERB, WHAMM, ZNF724, BPTF, WDR97, CTCFL, TET1, ACACB, SLC26A8, RP11-255H23.2, PTPN4, PPARGC1B, NYAP2, ARL11, DUOX1, CLEC7A, PCDHA4, ZFP14, DCAF16, ZNF169,
ATP1A4, ERVW-1, EPB41L4A, ANKRD36, PYGM, ZBTB3, MORN3, RO60, SRSF3, TUT4, TPH2, TBC1D27P, TLCD3B, SLFN12L, COX18, ZNF677, AFG2A, TMC2, SETD4, BNIP3P37, ZKSCAN3, TM4SF19, PNPLA1, POU2F1, RP3-449O17.1,
PDS5B, SIDT1, SPN, BICDL1, ZNF626, PHLPP1, NVL, ZNF506, EIF2S3, RP1L1, MAST1, PAPOLG, KNTC1, TIGD1, ITGA2B, FUBP1, TCERG1, RIMS2, ZFP42, UGT8, ZNF713, ZNF93, IGHVII-30-43, ZNF551, PTPN7,
CHST6, PCDHA10, ABHD1, ELAVL2, DNAH3, ZNF844, GRK3, B3GALT1, KCNA7, WNT9B, CFAP92, PRND, DDX50P1, ZNF793, RTBDN, B3GAT1, ZSCAN2, INTU, ZNF483, ZNF157, RP5-1000K24.2, GYG2P1, NUP43, HERC2P9, OCLN,
RAB39A, TCERG1L, UBN2, KCNB1, GUSBP2, RNFT2, LSM12, KANSL1, FZD3, SMG1P1, RP11-153M7.3, CA5A, CTNNA2, FHDC1, LLGL2, SGSM1, ODCP, CECR2, PRKX, HPSE, SLC4A5, ZBTB44, AK7, MAP4K1, FAR2P2,
ZNF674, SCML4, STAP2, NIBAN3, ORC2, CFAP107, MDS2, JARID2, TEX15, CYTH4, LRMDA, DCDC1, TBL1XR1, P2RY1, L2HGDH, RP11-346I3.2, KIAA1143, HAMP, AKAP5, CCDC158, ZNF8, ZNF451, PRSS40A, GLIPR1L2, SEC14L4,
ZC3H12D, ZBTB37, WDR93, SRGAP3, DGKB, STK33, MEFV, FAM169A, IYD, TRAPPC2, SFTPB, CCDC141, FBXW10, AL365202.1, ZNF345, NFAM1, PCDHGA8, ZNF665, GTF2H2, CCDC150, CHD7, LILRB1, ZNF90, ZNF843, DIRAS2
